# PMC4871423 F6

Organism: Homo sapiens
Source: Enrichr library PFOCR Pathways 2023
Set type: genes read from a pathway figure of a published paper
Resource: https://pfocr.wikipathways.org/

Genes (9):
GATA2, CXCR3, MAP3K14, MXI1, AR, RUNX2, SIN3A, CCND1, PPIG

Study: PMC4871423
